Transcription factor: TFAP2C (transcription factor AP-2 gamma) (part 5 of 11)
Species: Homo sapiens
Database: UniBind robust binding sites
Method: ChIP-seq peaks with a well-placed motif match, within 1000 bases of a transcription start site; from most of the collection's experiments

Genes with a site, most supported first, continued:
ZNF433, ZNF844, RFX1, AC022098.4, SMIM46, ENSG00000266913, GIPC1, ADGRE2, AC005785.1, RAB8A, HAUS8, USE1, MAP1S, FCHO1, PIK3R2, ENSG00000268173, MIR3188, CRTC1, ENSG00000064489, RFXANK, BORCS8, SUGP1, MAU2, ATP13A1, ZNF93,
AC011474.2, URI1, NUDT19, ENSG00000267475, AC008738.3, LSM14A, PDCD2L, UBA2, LOC124904695, MIR6887, TMEM147, TMEM147-AS1, AF038458.2, ALKBH6, ENSG00000248101, LOC101927572, ZNF146, ZFP14, ZNF345, ENSG00000291239, ZNF829, ZNF568, ENSG00000267422, DPF1, IFNL4P1,
ENSG00000288919, DLL3, ZNF780A, AC005614.1, ENSG00000269749, CCNP, PLD3, CCDC97, LOC105372401, ENSG00000255730, RPS19, KCNN4, ZNF180, MIR8085, FOXA3, LOC93429, PPP5D1P, CALM3, ENSG00000279161, STRN4, FKRP, BBC3, SELENOW, EMP3, SYNGR4,
TMEM143, SACK1E, ENSG00000267335, CGB1, AC008687.3, GFY, RPL13A, RPS11, BCL2L12, IRF3, PNKP, ATF5, VRK3, ZNF473, MYBPC2, CTU1, ZNF616, ZNF83, ZNF600, ENSG00000269842, TMEM190, ZNF579, AC010525.1, ZSCAN5A, ZSCAN5A-AS1,
ZNF460, ZNF460-AS1, ZIK1, TPRG1LP1, ZNF256, ERVK3-1, ZNF837, RPS5, MIR4754, ENSG00000232098, ZBTB45, SNTG2, SNTG2-AS1, AC093390.2, AC108488.1, COLEC11, SOX11, ENSG00000224128, AC108025.1, GRASLND, AC007463.1, ENSG00000242136, YWHAQ, TAF1B, GRHL1,
AC010969.1, AC104794.3, LOC101929691, GREB1, GACAT3, RDH14, SDC1, FKBP1B, ENSG00000276087, KIF3C, GAREM2, SELENOI, CIMIP2C, CAD, EIF2B4, SNX17, FNDC4, LOC105374378, WDR43, LCLAT1, SRD5A2, DPY30, ENSG00000288937, EIF2AK2, DHX57,
MORN2, ARHGEF33, LOC375196, HAAO, ENSG00000288886, PREPL, CAMKMT, ENSG00000274520, STON1-GTF2A1L, ENSG00000289065, EML6, RPS27A, CLHC1, PNPT1, SANBR, ENSG00000212978, DEMA1, USP34, USP34-DT, OTX1, ANXA4, MXD1, AC016700.3, TEX261, ENSG00000258881,
BOLA3, BOLA3-DT, INO80B, INO80B-WBP1, MOGS, AC005041.5, CAPG, VAMP8, USP39, MRPL35, CHMP3, ZNF514, AC012307.1, AC021188.1, MGAT4A, LIPT1, ENSG00000273155, TXNDC9, EIF5B, MIR4772, MRPS9, MRPS9-AS2, TSLIG2, ENSG00000272994, SH3RF3,
ACOXL, MIR4435-2HG, INSIG2, STEAP3, PTPN4, ENSG00000270815, CYP27C1, ERCC3, AC068282.1, SMPD4, MZT2B, VMA22, IMP4, ARHGEF4-AS1, FAM168B, PLEKHB2, SMPD4BP, MZT2A, THSD7B, ORC4, MBD5, AC012501.2, GALNT13, LINC02478, RBMS1,
STK39, PHOSPHO2, CFAP210, UBR3, SP5, SLC25A12, DLX1, AC104088.3, RAPGEF4-AS1, ENSG00000289296, AC016737.2, ENSG00000227180, HOXD13, ENSG00000237380, HOXD4, MTX2, LINC01116, LINC01117, FKBP7, SESTD1, UBE2E3, ENSG00000236153, WDR75, ENSG00000288866, STK17B,
SPATS2L, SGO2, NDUFB3, HYCC2, CARF, WDR12, INO80D, ENSG00000279220, HMGN1P6, RN7SKP260, FASTKD2, MDH1B, IDH1-AS1, MIR6513, TMBIM1, CATIP-AS1, ENSG00000288819, LOC124906119, ZFAND2B, ANKZF1, ATG9A, MIR153-1, AC114803.1, STK11IP, IRS1,
AC010735.2, MFF, MFF-DT, SLC16A14, NPPC, NGEF, AC097713.3, GBX2, ESPNL, LINC02610, AC012485.1, HES6, COPS9, FARP2, LINC03100, ENSG00000291147, TBC1D20, SDCBP2, ENSG00000234282, SIRPA, PDYN-AS1, IDH3B, ENSG00000228293, SLC4A11, PANK2,
ENSG00000229539, AL133396.2, CRLS1, MCM8-AS1, ENSG00000182621, PAK5, ESF1, NDUFAF5, PCSK2, AL359511.3, BFSP1, AL160411.1, XRN2, AL117332.1, PYGB, NANP, ZNF337-AS1, ENSG00000175170, FAM182A, ZNF341, LOC124904890, NCOA6, AL035420.1, NORAD, ENSG00000232406,
RAB5IF, BLCAP, CTNNBL1, TGM2, SNHG11, ACTR5, PPP1R16B, SRSF6, ENSG00000288000, MYBL2, AL008725.1, DBNDD2, WFDC6, ENSG00000291238, RNU6ATAC38P, TNNC2, SNX21, ACOT8, ZSWIM3, ZSWIM1, PLTP, TP53RK, ENSG00000271784, NCOA3, PREX1,
LINC01270, LINC01271, ZNF217, MIMS2, TFAP2C, RAE1, CTCFL, CIMIP1, VAPB, NELFCD, ENSG00000285091, PRELID3B, AL389889.1, MIR3195, PSMA7, SS18L1, RBBP8NL, AL357033.1, SLCO4A1-AS1, NTSR1, MRGBP, OGFR, OGFR-AS1, BHLHE23, KCNQ2,
RTEL1-TNFRSF6B, OPRL1, HSPA13, MIR99AHG, CHODL, CYYR1-AS1, PAXBP1, EPCIP-AS1, OLIG2, GART, SON, ENSG00000234703, AP000696.2, ENSG00000235888, GET1, LCA5L, ABCG1, LINC01671, ENSG00000289546, ENSG00000289857, ENSG00000288842, IL17RA, ATP6V1E1, PEX26, AC016027.1,
ENSG00000288683, DGCR5, GSC2, GP1BB, GNB1L, RTL10, ENSG00000289960, RTN4R, KLHL22, MAPK1, IGLV9-49, SLC2A11, AP000350.5, UPB1, ADORA2A-AS1, LOC124905092, LHFPL7, LRP5L, CRYBB2P1, HPS4, SRRD, TPST2, Z99774.1, MIATNB, ENSG00000276991,
AL020994.1, EMID1, NF2, SEC14L4, INPP5J, ENSG00000213888, EIF4ENIF1, AL096701.4, PRR14L, RFPL2, SLC5A4-AS1, HMGXB4, TOM1, AL008635.1, HMOX1, RASD2, PLA2G6, GTPBP1, APOBEC3D, RPL3, SNORD43, RPL4P6, SLC25A17, EP300-AS1, L3MBTL2,
ENSG00000289841, PHETA2, SERHL, ARFGAP3, BIK, AL021391.1, LOC730668, AL121672.3, ENSG00000182257, TRMU, CELSR1, ENSG00000288754, BRD1, TTLL8, SELENOO, TRABD-AS1, ENSG00000144455, BHLHE40-AS1, BRK1, MKRN2, RPL32, ENSG00000223398, NR2C2, RFTN1, NR1D2,
ENSG00000265028, ENSG00000272554, GPD1L, CMTM7, ENTPD3, ENSG00000223797, HIGD1A, ENSG00000280571, ZNF660, ZNF35, TMEM158, LTF, ALS2CL, ENSG00000206549, ENSG00000226074, ENSG00000284672, MYL3, KIF9, ZNF589, PLXNB1, ENSG00000164053, AC134772.1, PRKAR2A, PRKAR2A-AS1, MIR425,
MIR191, USP4, TRAIP, RBM6, MIR5787, HYAL2, NPRL2, CYB561D2, ENSG00000272104, C3orf18, CISH, MAPKAPK3, RBM15B, RPL29, DUSP7, STAB1, NEK4, PSMD6, PRICKLE2, PRICKLE2-DT, ARL13B, LOC124909397, CLDND1, CLDND1-AS1, AC091212.1,
ENSG00000184220, NFKBIZ, ALCAM, CBLB, ENSG00000288848, ABHD10, TAGLN3, SLC9C1, ATG3, BOC, AC108693.2, QTRT2, CCDC191, IGSF11, POGLUT1, TIMMDC1, ENSG00000272662, EAF2, UMPS, ENSG00000288713, OSBPL11, SLC41A3, ALDH1L1, ALDH1L1-AS2, LOC124909426,
RNU2-37P, RUVBL1-AS1, EEFSEC, ENSG00000243022, ENSG00000290241, CNBP, LOC105374101, H1-10, PLXND1, TMCC1, TMCC1-DT, CPNE4, NPHP3, NPHP3-AS1, NPHP3-ACAD11, TMEM108, TOPBP1, ENSG00000291042, PCCB, DZIP1L, ENSG00000286396, RBP1, CLSTN2, TFDP2, PAQR9,
PAQR9-AS1, P2RY1, SLC33A1, ENSG00000284952, LOC105374174, SSR3, LINC00886, LEKR1, SMC4, LOC105374191, TERC, Telomerase-vert, AC026316.2, AC061708.1, ENSG00000226779, PIK3CA, PIK3CA-DT, ENSG00000240429, MFN1, MTHFD2P7, FXR1, SOX2-OT, SOX2, ENSG00000289435, DCUN1D1,
B3GNT5, YEATS2, MAP6D1, ENSG00000272721, EIF2B5, PSMD2, EPHB3, C3orf70, MAP3K13, DGKG, RPL39L, LINC02028, AC080129.1, PCYT1A, FYTTD1, ZNF732, PDE6B, TMEM175, SLC26A1, RNF212, AC092535.4, ASPNAT, CFAP99, HTT, HTT-AS,
RGS12, NSG1, STX18, STX18-AS1, MAN2B2, S100P, LOC105369250, RAB28, FAM184B, ADGRA3, DHX15, SMIM20, LINC02506, UBE2K, SNORA26, DANCR, LOC107986281, MIR4449, LOC100506444, NMU, POLR2B, CENPC, NUP54, ENSG00000286074, CDS1,
ENSG00000284968, GRID2, EIF4E, DKK2, CYP2U1-AS1, ENSG00000250103, FAM241A, AP1AR, ENSG00000260526, CAMK2D, UGT8, SEC24D, EXOSC9, SPRY1, HSPA4L, NOCT, ENSG00000145391, ELMOD2, SMARCA5, OTUD4, EDNRA, LRBA, SH3D19, TMEM131L, TLR2,
GRIA2, ETFDH, NPY1R, KLHL2, PALLD, AC080188.1, CLCN3, HMGB2, ENSG00000288728, WDR17, IRF2, ENSG00000271538, SORBS2-AS1, AHRR, EXOC3, ENSG00000221990, ZDHHC11B, LOC124906471, ENSG00000288549, ENSG00000249116, ENSG00000250529, NSUN2, SRD5A1, ENSG00000286970, ZNF622,
ENSG00000289112, LOC646012, RAI14, TTC23L, TTC23L-AS1, SKP2, LMBRD2, NIPBL, NUP155, OSMR, ENSG00000249740, OXCT1, ENSG00000248668, GHR, AC008875.1, ZBTB35, NIM1K, MRPS30, MRPS30-DT, LOC124900976, MAP3K1, SREK1, AC025442.1, SLC30A5, CENPH,
ENSG00000280187, ENSG00000272081, SAP18P1, F2RL1, ENSG00000289924, TBCA, THBS4-AS1, ZFYVE16, ENSG00000289317, CKMT2, SSBP2, AC026726.1, VCAN, COX7C, RASA1, CETN3, CETN3-AS1, ADGRV1, ARSK, SKIC3, ELL2, AC104123.1, ERAP1, PAM, GIN1,
PPIP5K2, MACIR, YTHDC2, PGGT1B, AC008494.3, TMED7, TMED7-TICAM2, CDO1, DTWD2, SLC27A6, SOWAHA, GDF9, UQCRQ, ZCCHC10, ENSG00000287054, ENSG00000279691, XTBD1, TXNDC15, PITX1, AC008406.3, KDM3B, ENSG00000254363, EIF4EBP3, PCDHGC4, FCHSD1,
NDFIP1, ADRB2, ENSG00000249669, ARHGEF37, MIR378A, NDST1, ENSG00000279204, AC134043.2, GABRB2, WWC1, PANK3, KCNIP1, DUSP1, BOD1, RNF44, EIF4E1B, LINC01574, LMAN2, DBN1, DOK3, CCDC86P2, ZNF354B, RUFY1, TBC1D9B, RASGEF1C,
ENSG00000280161, WRNIP1, SERPINB9, PSMG4, ENSG00000217566, NRN1, LOC105374901, AL136361.1, RIOK1, CAGE1, TMEM170B, GFOD1, NUP153, RNA5SP204, DEK, AL031767.1, H2AC9P, ENSG00000287966, ZNF204P, ZNF184, AL021918.5, ENSG00000226314, ENSG00000227758, ENSG00000227262, HLA-K,
HLA-E, C6orf136, NRM, POU5F1, ABHD16A, C2, EHMT2, ZBTB12, AGPAT1, COL11A2, DAXX, BAK1, SAYSD1, TRERF1, PEX6, ENSG00000231881, NFKBIE, TNFRSF21, ELOVL5, GCLC, SMAP1, CD109, CD109-AS1, COX7A2, CDC50A,
TMEM30A-DT, MYO6, ME1, RIPPLY2, AL139232.1, MRAP2, ENSG00000287683, ENSG00000289081, POU3F2, ARMC2, TRAF3IP2, HDAC2, HSF2, NCOA7, RSPO3, RNF146, AKAP7, NHSL1, HECA, LTV1, SHPRH, GINM1, ULBP3, MTHFD1L, SYNE1,
CNKSR3, PACRG, PRKN, AL031121.3, LINC02538, ENSG00000287594, ENSG00000226445, PHF10, ERMARD, DYNLT2, PDGFA, PDGFA-DT, GPER1, PSMG3-AS1, CHST12, PFDN4P1, AC092428.1, AP5Z1, ENSG00000287541, RNF216P1, ENSG00000188365, AC093620.1, USP42, ZDHHC4, NXPH1,
VWDE, ETV1, TWIST1, AC003986.3, RAPGEF5, KLHL7, ENSG00000230658, GPNMB, NFE2L3, SNX10-AS1, HOXA10-AS, MIR196B, AC004080.1, NOD1, FKBP9, BMPER, RALA, AC004837.4, INHBA, STK17A, POLR2J4, ENSG00000273432, ENSG00000290872, CAMK2B, H2AZ2-DT,
ADCY1, ENSG00000223475, ZNF736, CCT6P1, LINC03006, CCT6A2P, ENSG00000289177, GTF2IRD1P1, POM121, AC211476.2, CLDN3, EIF4H, CLIP2, ENSG00000287815, RCC1L, RHBDD2, STYXL1, MDH2, HSPB1, ENSG00000237620, ELAPOR2, TMEM243, CROT, TP53TG1, ENSG00000273623,
ENSG00000276185, AC003991.1, SRI, CFAP69, ENSG00000289836, FAM133B, SGCE, PEG10, CCZ1P1, ENSG00000284707, BRI3, BAIAP2L1, TMEM130, PTCD1, ZKSCAN1, LAMTOR4, ENSG00000288976, CASTOR3P, NYAP1, AC092849.3, PCOLCE, PCOLCE-AS1, GIGYF1, ALKBH4, LRWD1,
MIR5090, POLR2J, DPY19L2P2, PMPCB, RELN, PUS7, SYPL1, DUS4L, COG5, DUS4L-BCAP29, NRCAM, TES, ENSG00000279086, CAV2, ENSG00000213050, TSPAN12, CPED1, AASS, ENSG00000234418, TMEM229A, AC006148.1, POT1, ENSG00000224897, ZNF800, NRF1,
AC078846.1, KLHDC10, COPG2, AC234644.2, LOC101928782, CHCHD3, DGKI, ENSG00000289438, CREB3L2, CREB3L2-AS1, ZC3HAV1L, DENND11, TRBV30, ENSG00000289938, TMEM139, ZNF212, AC073314.1, ZNF767P, ATP6V0E2, ATP6V0E2-AS1, REPIN1, LOC728743, AC010973.2, KMT2C, FABP5P3,
DNAJB6, KBTBD11-AS1, AC019257.2, ENSG00000284620, ENSG00000255052, DMTN, PPP3CC, CCAR2, ENSG00000253125, STC1, BNIP3L, SDAD1P1, PTK2B, RNU6-1276P, ESCO2, ELP3, LEPROTL1, ENSG00000289334, RBPMS, RBPMS-AS1, UBXN8, NRG1, AC124067.4, ADAM32, SFRP1,
GPAT4, ENSG00000253133, MIR4469, PRKDC, ALKAL1, OPRK1, CLVS1, CYP7B1, AC104232.3, CRH, RRS1, RRS1-DT, ENSG00000285655, ADHFE1, ENSG00000285791, AC009879.4, VCPIP1, C8orf44-SGK3, LACTB2, XKR9, ENSG00000285579, SBSPON, JPH1, PAG1, RALYL,
CA13, ENSG00000258256, ENSG00000253553, RBM12B-AS1, ENSG00000261437, PTDSS1, POP1, RIDA, NIPAL2, UBR5, KLF10, ZFPM2, ENSG00000253582, NUDCD1, ENY2, KCNV1, MED30, CCN3, DSCC1, ZHX2, ENSG00000272384, NTAQ1, FAM91A1, MTSS1, NSMCE2,
WASHC5, COL22A1, AGO2, ENSG00000280303, ENSG00000253266, GPR20, ENSG00000289411, GLI4, NRBP2, CPSF1, TMEM276-ZFTRAF1, ZNF34, RIC1, INCR1, ERMP1, CNTLN, ENSG00000235108, CDKN2B-AS1, APTX, NUDT2, KIF24, CNTFR, DCTN3, LOC730098, AL162231.2,
ENSG00000261215, GBA2, RGP1, HINT2, TRMT10B, EXOSC3, TJP2, APBA1, AL162412.1, FRMD3-AS1, NAA35, GAS1, CDK20, LINC03062, ENSG00000229694, AL158071.4, IPPK, ZNF484, FAM120A, AOPEP, AL157936.1, AL354861.3, SLC35D2, ENSG00000159712, AL590705.1,
ENSG00000254483, SUGT1P4-STRA6LP, TBC1D2, MSANTD3, TMEFF1, CT70, LPAR1, GNG10, SHOC1, KIAA1958, ENSG00000230185, SLC46A2, PRPF4, CDC26, HDHD3, ATP6V1G1, TMEM268, TEX48, TNC, C5, CNTRL, ZBTB6, RABGAP1, ENSG00000286718, GOLGA1,
AL356309.2, SLC2A8, TTC16, MIR4672, EEIG1, TMSB4XP4, SPOUT1, LRRC8A, KYAT1, ASB6, NCS1, FUBP3, ABL1, AIF1L, TSC1, GFI1B, GTF3C5, LOC105376306, BRD3OS, MIR4669, C9orf163, ENSG00000272679, FBXW5, NPDC1, RNF229,
RNF208, NRARP, ZMYND19, CACNA1B-AS2, SLC25A6, ENSG00000169084, ZBED1, PNPLA4, FRMPD4, PIGA, CTPS2, CDKL5, MAP3K15, EIF1AX, SMS, ENSG00000289570, UBA1, TIMP1, MIR4769, SUV39H1, PQBP1, TFE3, USP27X-DT, USP27X, SHROOM4,
MAGED1, FAM120C, ENSG00000227486, ZC4H2, EDA, KIF4A, PDZD11, ZMYM3, TAF1, CDX4, MAP2K4P1, UPRT, PCDH19, ARMCX2, ZMAT1, RNF128, NCBP2L, KCNE5, PAK3, RNF113A, NDUFA1, TENM1, ENSG00000232599, ZDHHC9, MBNL3,
PHF6, PABIR3, PABIR2, LINC02243, RTL8A, MMGT1, ZIC3, MAGEA8, ENSG00000230899, PRRG3, GABRQ, PNMA6E, HAUS7, PNCK, PLXNB3, IDH3G, SSR4, NAA10, GDI1, FAM50A, MIR200B, SSU72-AS1, FNDC10, GABRD, WRAP73,
Z98259.3, ZBTB48, PHF13, THAP3, TMEM201, DRAXIN, PLOD1, MFN2, AL096840.2, ENSG00000235084, ENSG00000237301, SPEN, SPEN-AS1, ENSG00000291077, PADI4, PLA2G2C, SH2D5, AL663074.1, ENSG00000283234, CDC42, ENSG00000285752, LINC02800, AL445648.1, ENSG00000290006, AHDC1,
AL353622.2, MED18, ENSG00000231468, EPB41, LINC01778, SDC3, ADGRB2, KHDRBS1, TXLNA, ZNF362, PHC2, ENSG00000233246, AL121988.1, SMIM12, TFAP2E-AS1, COL8A2, DNALI1, ENSG00000237749, ENSG00000284623, HPCAL4, PPIH, ZNF691, ZNF691-DT, ATP6V0CP4, ATP6V0B,
ENSG00000285649, UROD, HECTD3, ENSG00000232022, MOB3C, ATPAF1, LINC00853, ENSG00000225506, TAL1, ENSG00000226133, AL049637.2, TTC39A-AS1, ECHDC2, PODN, YIPF1, FAM151A, PARS2, USP24, PRKAA2, DAB1, AL136985.2, ATG4C, RAVER2, ENSG00000288804, ENSG00000235200,
NEXN, NEXN-AS1, ENSG00000213561, SPATA1, GNG5, C1orf52, AC092807.3, AC092805.1, BRDT, DIPK1A, ENSG00000289544, MTF2, ARHGAP29, F3, ENSG00000288736, SLC44A3, PLPPR5, PLPPR5-AS1, DPH5, DPH5-DT, SLC25A24, AL359258.2, TMEM167B, TMEM167B-DT, ELAPOR1,
PSRC1, SORT1, ATXN7L2, GSTM1, SLC6A17-AS1, SLC16A4, DENND2D, KCND3, LINC01750, CTTNBP2NL, TAFA3, AL591742.2, NGF, WDR3, GDAP2, LOC105378933, AL139420.2, AL359915.1, LINC01780, SEC22B, AC245014.1, GPHRA, NBPF25P, PIAS3, PEX11B,
GNRHR2, GPHRB, NBPF11, ENSG00000274265, H2AC20, H2BC21, VPS45, ENSG00000285184, ANP32E, ENSG00000289041, FALEC, MIR4257, AL592424.1, RFX5, RFX5-AS1, POGZ, LCE3A, HAX1, PMVK, AL451085.1, ENSG00000289103, ZBTB7B, ADAM15, SLC50A1, DPM3,
CLK2, PMF1, PMF1-BGLAP, CCT3, LRRC71, AL590560.2, F11R, TSTD1, ENSG00000270149, USF1, ENSG00000289121, DEDD, B4GALT3, PCP4L1, ENSG00000289141, AL592295.4, AL592295.5, UHMK1, PBX1, AL359962.3, CREG1, SCYL3, KIAA0040, SOAT1, FAM163A,
CACNA1E, NPL, C1orf21, C1orf21-DT, LOC105371672, LHX9, NEK7, CAMSAP2, TNNI1, IPO9, IPO9-AS1, ENSG00000234678, GPR37L1, PRELP, ATP2B4, RBBP5, ELK4, SLC41A1, EIF2D, DYRK3, DYRK3-AS1, PLXNA2, HHAT, NTRAS, PACC1,
NENF, LOC105372906, ENSG00000237980, TGFB2, ENSG00000232480, IARS2, C1orf115, HLX, HLX-AS1, EPHX1, ACBD3, ENSG00000289348, STUM, GUK1, H2AC25, H2BC26, ENSG00000224407, TARBP1, ENSG00000289057, AL160408.2, IRF2BP2, ENSG00000228044, TOMM20, SNORA14B, RNU5F-8P,
MAP1LC3C, KIF26B-AS1, ENSG00000235021, ZNF669, FGFR3P6, SH3BP5L, MIR3124, GTPBP4, AL359878.1, PFKP-DT, AL357833.1, AL596094.1, PRKCQ, PRKCQ-AS1, USP6NL, USP6NL-AS1, ENSG00000289920, UPF2, SUV39H2, ENSG00000272853, DCLRE1C, ENSG00000231920, NEBL, ENSG00000286924, OTUD1,
AL512603.2, AL356113.1, GAD2, AL359546.1, ENSG00000289412, ENSG00000226386, ZNF37A, ENSG00000283930, ENSG00000285712, MARCHF8, AC068898.1, VSTM4, ERCC6, OGDHL, DKK1, PRKG1-AS1, UBE2D1, CDK1, RHOBTB1, RTKN2, LOC283045, ADO, AC067751.1, CCAR1, DDX50,
TSPAN15, SGPL1, ENSG00000289738, CDH23-AS1, CFAP70, VCL, AC010997.3, ENSG00000226659, ENSG00000271880, KIF20B, AL157400.3, FGFBP3-AS1, BTAF1, EXOC6, CYP26A1, FFAR4, LGI1, TCTN3, CCNJ, FRAT1, FRAT2, ENSG00000225850, COX15, CUTC, ENSG00000285932,
NDUFB8, ENSG00000255339, SEMA4G, PPRC1, SLK, ENSG00000233547, NHLRC2, DCLRE1A, GFRA1, SLC18A2, SLC18A2-AS1, PDZD8, ENSG00000271343, ENSG00000228485, MCMBP, BUB3, NKX1-2, ABRAXAS2, ENSG00000287326, FOXI2, ENSG00000279725, AL158166.1, MKI67, GLRX3, ENSG00000235010,
ENSG00000226900, AC136475.9, B4GALNT4, MIR210, MIR210HG, EPS8L2, GATD1, PANO1, RPLP2, TNNI2, CD81-AS1, TRPM5, LOC101927708, ENSG00000284639, ENSG00000230593, TRIM3, RRP8, ILK, AC091564.2, ZNF214, NLRP14, TRIM66, RPL27A, DENND2B, AKIP1,
MIR5691, LINC02709, EIF4G2, LOC101928053, MIR6124, PIK3C2A, USH1C, SPTY2D1, TMEM86A, NAV2, HTATIP2, LGR4-AS1, KIF18A, WT1, NAT10, LDLRAD3, RAG1, TRAF6, ENSG00000280331, API5, HSD17B12, ALKBH3, ENSG00000246250, ALKBH3-AS1, AC087521.3,
TSPAN18, PHF21A, AMBRA1, ACP2, MADD-AS1, RAPSN, PTPMT1, NUP160, SSRP1, SLC43A1, DTX4, LOC101927495, DAGLA, MIR1908, RAB3IL1, BEST1, TUT1, ENSG00000255508, AP001458.1, INTS5, UBXN1, ZBTB3, TMEM223, MIR6514, MARK2,
ENSG00000288852, TRMT112, PRDX5, SLC22A11, ENSG00000289058, SNX15, ENSG00000278952, SYVN1, CCDC85B, GAL3ST3, BRMS1, AP001107.5, PELI3, NDUFV1, IGHMBP2, MRPL21, MRGPRF, FGF19, ANO1, AP003555.2, FADD, NADSYN1, MIR6754, FOLR3P1, PHOX2A,
UCP2, AP003717.4, P4HA3, P4HA3-AS1, POLD3, MAP6, DGAT2, DGAT2-DT, TSKU-AS1, NARS2, LOC124902727, TMEM126A, CCDC83, ENSG00000279742, FZD4, FZD4-DT, RAB38, SLC36A4, ENDOD1, AP000942.2, DYNC2H1, MSANTD4, GUCY1A2, ELMOD1, ENSG00000240652,
BTG4, AP001781.1, LINC02762, DRD2, RNU6-1107P, NNMT, REXO2, ENSG00000279771, ENSG00000256717, BUD13, BUD13-DT, APOC3, BACE1, UBE4A, AP001267.4, AP004609.1, UPK2, SLC37A4, HINFP, MCAM, C1QTNF5, TRIM29, MIR100HG, CLMP, ROBO3,
SLC37A2, GSEC, LOC101929473, ETS1, NFRKB, ZBTB44, ADAMTS15, AP002856.2, NTM, AP000911.1, JAM3, B3GAT1, B3GAT1-DT, ADIPOR2, CACNA2D4, DCP1B, AC005342.1, ENSG00000151067, ENSG00000246627, ENSG00000256030, FGF23, KCNA5, NCAPD2, MRPL51, IFFO1,
LPAR5, CDCA3, EMG1, PHB2, ENSG00000290146, CLSTN3, AC018653.3, FAM86FP, AC092745.5, TMEM52B, MAGOHB, BCL2L14, AC008115.1, APOLD1, DDX47, H2AJ, ENSG00000289909, RECQL, GOLT1B, LINC02955, SOX5, ENSG00000289928, ENSG00000255968, TM7SF3, KLHL42,
MANSC4, AC009511.2, PTHLH, FAR2-AS1, SINHCAF, AMN1, AMN1-AS1, ENSG00000271357, LINC02406, SLC2A13, LRRK2, LINC01779, ENSG00000257680, YAF2, TMEM117, ARID2, ENSG00000289229, KNOP1P2, RAPGEF3, SLC48A1, AC004241.4, CCDC184, KANSL2, DDX23, LMBR1L,
SPATS2, TMBIM6, AQP2, SMARCD1, ENSG00000257830, MYG1, CISTR, GDF11, NABP2, ENSG00000278400, RDH16, ARHGAP9, MARCHF9, METTL1, EEF1AKMT3, ENSG00000257921, LRIG3, LRIG3-DT, PPM1H, TMBIM4, ENSG00000228144, NTAN1P3, SLC35E3, CPM, CCT2,
ZFC3H1, THAP2, KRR1, BBS10, LIN7A, TMTC2, ENSG00000252850, AC010201.3, MRPL42, NTN4, NEDD1, SLC25A3, BLTP3B, BLTP3B-DT, TXNRD1, SLC41A2, ASCL4, TMEM119, ENSG00000257221, TCHP, VHRT, PHETA1, LINC02356, ENSG00000257767, ALDH2,
SDSL, LHX5, LINC00173, TAOK3, TMEM233, RAB35, RAB35-AS1, PLA2G1B, NRAV, SPPL3, ENSG00000286493, OASL2P, SETD1B, PSMD9, ENSG00000256950, AC069503.4, ENSG00000289831, RSRC2, KNTC1, MPHOSPH9, ATP6V0A2, LOC105370047, ENSG00000278973, MIR5188, BRI3BP,
AC079949.1, AC079949.2, AC079949.5, GLT1D1, LINC02418, ENSG00000279128, MMP17, AC137590.2, NOC4L, DDX51, GALNT9, ENSG00000255916, P2RX2, TPTE2-AS1, ENSG00000260131, LINC00327, RNF6, AL138966.2, CDK8, USP12, ENSG00000230641, RPL21, ENSG00000234772, ENSG00000275294, ALG5,
COG6, SLC25A15, SUGT1P3, KBTBD7, VWA8, VWA8-AS1, CCDC122, LACC1, SMIM2-AS1, LINC01198, RB1, RB1-DT, EBPL, MIR3613, ENSG00000176124, ENSG00000275559, ENSG00000276089, FAM124A, TMEM272, ENSG00000285444, ENSG00000228611, NDFIP2, NDFIP2-AS1, RN7SL585P, CLDN10,
AL445223.1, DOCK9, FGF14, TNFSF13B, AL353704.1, LINC00354, SOX1, ENSG00000235280, AL356740.3, F7, LAMP1, ENSG00000233613, TFDP1, TMEM255B, TEP1, ANG, RNASE4, ENSG00000259171, TMEM253, SUPT16H, LOC107984643, ENSG00000259003, ENSG00000259054, ENSG00000280129, PABPN1,
DHRS4L1, CARMIL3, PSME1, RABGGTA, AL096870.6, AL096870.8, FOXG1, LINC01551, ENSG00000287142, COCH, SFTA3, MIPOL1, ENSG00000286099, DORIP1, ENSG00000258633, KLHL28, TOGARAM1, KLHDC1, KLHDC2, RN7SL2, ENSG00000282885, AL627171.1, SAV1, ENSG00000289866, TMX1,
PTGER2, ENSG00000289424, ERO1A, PSMC6, ENSG00000271075, SAMD4A, OTX2, SLC35F4, TIMM9, KIAA0586, DHRS7, AL049874.3, SIX1, HIF1A-AS3, AL359232.1, TMEM229B, PIGH, VTI1B, RAD51B, SLC8A3, LOC646548, COX16, SIPA1L1, ENSG00000176043, AC005225.2,
ALDH6A1, LIN52, ABCD4, YLPM1, TMED10, AL691403.2, ENSG00000289918, FLVCR2-AS1, TTLL5, ERG28, AF111169.2, TMEM63C, TMED8, SAMD15, CEP128, GALC, NRDE2, LINC00642, SLC24A4, UNC79, OTUB2, SERPINA3, SYNE3-AS1, TUNAR, LINC02299,
LINC01550, DEGS2, SNORD114-19, LOC124903419, ENSG00000289049, MOK, MIR4309, ENSG00000289862, ENSG00000259717, RNU7-160P, MIR203A, MIR203B, CYFIP1, ATP10A, GREM1, GREM1-AS1, CDIN1, ANKRD63, VPS18, DLL4, NDUFAF1, TYRO3, EHD4, PLA2G4E-AS1, VPS39,
ENSG00000261002, ZNF106, ENSG00000262560, WDR76, FRMD5, B2M, PATL2, SORD, DUOX1, DUOXA1, SHF, SQOR, SLC12A1, MYEF2, CTXN2, DMXL2, ARPP19, CCPG1, PIERCE2, NEDD4, ENSG00000285253, TCF12-DT, TCF12, SLTM, MYO1E,
CIAO2A, MTFMT, PDCD7, ENSG00000279268, SNORA24B, HACD3, INTS14, MAP2K5-DT, KIF23, KIF23-AS1, RPLP1, THAP10, CELF6, ENSG00000273025, HCN4, PML, UBL7, UBL7-DT, ENSG00000275527, CLK3, AC100835.1, MIR6882, PPCDC, COMMD4, ENSG00000260235,
AC105020.6, TMEM266, ISL2, RCN2, LOC105370906, IDH3A, SKIC8, AC090607.5, MIR184, EFL1, SAXO2, WDR73, FANCI, RHCG, ENSG00000258384, ENSG00000258665, SLCO3A1, ENSG00000258741, ENSG00000258611, NR2F2, ENSG00000291301, ARRDC4, PGPEP1L, SYNM, ENSG00000259475,
TTC23, LRRC28, SPATA41, NPRL3, FAM234A, RAB11FIP3, PIGQ, ENSG00000282907, RAB40C, WFIKKN1, SOX8, CACNA1H, ENSG00000259910, TPSG1, TPSP2, UBE2I-AS1, TSR3, GNPTG, UQCC4, IFT140, JPT2, IGFALS, E4F1, ENSG00000215154, LOC652276,
ENSG00000260565, KCTD5, ENSG00000279901, PRSS30P, ENSG00000289281, AC108134.3, ZSCAN10, C16orf90, DNASE1, ENSG00000261442, ZNF500, AC026458.2, ENSG00000260289, ATF7IP2, ENSG00000262420, MRTFB, CEP20, IQCK, KNOP1, VWA3A, LOC105371129, GGA2, UBFD1, EARS2, RBBP6,
IL4R, AC106739.1, XPO6, SBK1, ATXN2L, AC145285.6, NFATC2IP, MVP, SEZ6L2, AC093512.1, AC106782.5, AC002310.2, STX1B, ZNF843, ARMC5, AC026471.1, ZNF267, HEATR3, ENSG00000259843, LOC124900375, NOD2, RPGRIP1L, AC018553.2, ENSG00000205360, ENSG00000259923,
MT1IP, NUP93, NUP93-DT, HERPUD1, NLRC5, ADGRG1, CDH11, AC010542.4, CKLF, CKLF-CMTM1, CMTM4, NAE1, CES2, CES4A, PLEKHG4, PSKH1, NFATC3, VPS4A, PDF, IL34, ENSG00000261348, AP1G1, ZNF821, DHX38, TXNL4B,
LINC01572, ADAMTS18, AC025284.1, LINC01229, MAFTRR, ATMIN, ENSG00000260213, GCSH, ENSG00000260643, ENSG00000284512, AC099524.1, ENSG00000289733, RNA5SP432, AC025280.2, ENSG00000289551, LINC00917, JPH3, MIR6775, IL17C, ENSG00000205018, ANKRD11-AS3, GEMIN4, DBIL5P, RTN4RL1, HASPIN,
RNF167, SLC25A11, WSCD1, ENSG00000267047, ENSG00000267532, SLC16A13, SENP3, DNAH2, RNF227, AC129492.2, CTC1, ENSG00000289984, AC015908.2, MAP2K4, RPL21P122, LINC00670, ENSG00000179277, NCOR1, UBB, SNHG29, ENSG00000277108, ZNF287, NT5M, FLII, MEIS3P2,
ENSG00000266527, SLC46A1, PIPOX, CRYBA1, TP53I13, ENSG00000290082, AC104564.3, SLC6A4, ENSG00000290928, CRLF3, RN7SL45P, AC003101.2, UTP6, LRRC37B, PSMD11, ENSG00000289211, AC022706.1, SLFN13, ENSG00000267046, PEX12, RASL10B, TADA2A, DUSP14, ENSG00000289110, SYNRG,
AC243585.2, ARHGAP23, LOC101929494, LASP1, PLXDC1, MED1, CDK12, LRRC3C, AC090844.2, PSMD3, WIPF2, RNA5SP442, NKIRAS2, DNAJC7, STAT5B, CCR10, RAMP2, RAMP2-AS1, BECN1, PSME3, MIR6781, PTGES3L-AARSD1, RUNDC1, PTGES3L, RNU6-406P,
MIR2117HG, MIR2117, NAGS, ENSG00000267750, MEIOC, HEXIM2-AS2, FMNL1-AS1, CDC27, ENSG00000228782, ENSG00000291120, NPEPPS, PNPO, ENSG00000234494, COPZ2, MIR152, HOXB3, PRAC1, B4GALNT2, LINC02075, AC006487.2, KAT7, DLX3, AC009720.1, ITGA3, PICART1,
RSAD1, CACNA1G-AS1, LUC7L3, CA10, COIL, SCPEP1, MSI2, ENSG00000286732, MRPS23, ENSG00000280233, SEPTIN4, GDPD1, CLTC, LOC100996660, AC025048.7, BCAS3, AC005901.1, BRIP1, ENSG00000265262, GH1, ICAM2, ARHGAP27P1-BPTFP1-KPNA2P3, GNA13, CACNG4, ENSG00000289877,
NOL11, ENSG00000237854, LOC124904048, ENSG00000291214, AC005332.4, ENSG00000290793, SLC16A6, ABCA5, CPSF4L, SDK2, FDXR, ENSG00000239607, AC087749.2, GALK1, UNC13D, EVPL, FOXJ1, SNHG16, AC015802.4, MFSD11, SRSF2, TNRC6C, TIMP2, LGALS3BP, LINC01978,
RPTOR, ENSG00000289764, CHMP6, AC127496.2, CEP131, ENSG00000260005, TEPSIN, TSPAN10, CCDC137, OXLD1, P4HB, ASPSCR1, DUS1L, CSNK1D, ENSG00000287737, CYBC1, TBCD, AP001178.1, ENOSF1, DLGAP1, LINC00667, ENSG00000264575, AP001496.2, PIEZO2, MIR7153,
CHMP1B, MPPE1, AP001269.4, CEP192, ENSG00000266969, AP002505.1, AP005131.2, SNRPD1, AC091588.2, RBBP8, AC090912.1, MIR4741, TTC39C, ENSG00000266227, DSC3, LRRC37A7P, ENSG00000289064, NOL4, ZNF397, GALNT1, PIK3C3, ARK2C, ZBTB7C, ENSG00000280335, C18orf32,
AC100778.3, MIR1539, MYO5B, C18orf54, STARD6, FECH, NEDD4L, ALPK2-AS1, CCBE1, AC010776.2, CDH20, TNFRSF11A, TMX3, RTTN, LOC105372180, ENSG00000264340, ZNF516, AC123786.3, SLC66A2, AC090360.1, PARD6G, MIER2, CNN2, ENSG00000279753, SBNO2,
STK11, EFNA2, NDUFS7, APC2, MBD3, TCF3, AC005256.1, ABHD17A, MIR1227, SF3A2, OAZ1, ENSG00000273734, SPPL2B, LSM7, ZNF77, ENSG00000288906, TBXA2R, PIP5K1C, TJP3, YJU2, TMIGD2, AC011498.1, FEM1A, AC005523.1, PLIN3,
HSD11B1L, MICOS13, RPL36, CATSPERD, LOC101928844, NDUFA11, ENSG00000267740, ENSG00000267299, CLPP, AC011491.3, SLC25A23, ENSG00000268614, PRR36, MAP2K7, AC010336.1, CTXN1, ENSG00000269139, AC022146.2, HNRNPM, ENSG00000279827, ENSG00000267986, PIN1, PIN1-DT, ICAM3, RNU7-140P,
AP1M2, MIR199A1, C19orf38, YIPF2, TIMM29, LDLR, EPOR, ACP5, ZNF709, ENSG00000269755, ENSG00000196826, ZNF564, ENSG00000230310, BEST2, HOOK2, MIR5684, DNASE2, AC020934.2, GCDH, RAD23A, GADD45GIP1, AC007787.1, C19orf67, ADGRL1, KLF2,
AC008764.7, MED26, ENSG00000141979, TMEM38A, NR2F6, TMEM221, RPL18A, SNORA68, SLC5A5, CCDC124, CIST1, LSM4, TMEM59L, TMEM161A, CILP2, PBX4, ZNF100, ENSG00000269107, ENSG00000283201, AC092329.4, AC005394.1, CCNE1, CEP89, FAAP24, LRP3,
AC008738.6, ZNF30, ENSG00000270876, LGI4, USF2, AD000090.1, IGFLR1, ENSG00000280194, SYNE4, ZNF383, LINC01535, ZNF527, ENSG00000291089, PPP1R14A, TTC9B, C19orf47, HNRNPUL1, PHLDB3, PINLYP, PVR, MIR4531, CEACAM16-AS1, CLPTM1, NKPD1, EML2
